Organism: Mus musculus
Source: Mouse Genome Informatics, Mammalian Phenotype annotations of single-gene genotypes

Genes whose perturbation gives this phenotype (2):
- Stat3 (signal transducer and activator of transcription 3): Stat3<tm1Dnl>/Stat3<tm1Dlv> PMID:14673173
- Npy6r (neuropeptide Y receptor Y6): Npy6r<tm1Hhzg>/Npy6r<tm1Hhzg> PMID:24411939

Further genes annotated to more specific terms (67):
Hnf1a Wfs1 Socs2 Stat5b Rims2 Pik3r1 Slc13a1 Ggt1 Ghsr Sgta Esr1 Igf1 Suco Tmem263 Itprid2 Mark2 m6.11.6Djba Il1r1 Gulo Gper1 Snord116 Opa3 Safb Smpd3 Trp53
Slc39a14 Galc Pnpla7 Ncoa3 Mex3c Agpat1 Foxl2 Sirt6 Pdia6 Dhtkd1 Pdyn Zmpste24 Mbd5 Npy2r Drd2 Tut4 Ghr Fgf21 Htr2c Ercc1 Fto Thra Ghrh Spr Thrb
Pyy Pmm2 Lif Esr2 Duox2 Col6a1 Cdo1 Lhx3 Tph2 Mtor Arid1b Ptprs Kdm3b Rasgrf1 Ghrhr Phf6 Abcg2

Phenotype: abnormal circulating insulin-like growth factor I level
anomalous blood concentration of this polypeptide hormone with growth-regulating, insulin-like, and mitogenic activities
Identifier: MP:0004700
Synonyms: abnormal circulating IGF-I level; abnormal circulating IGF1 level
Parent terms: is a abnormal circulating hormone level; is a abnormal insulin-like growth factor I level
Child terms with annotated genes: decreased circulating insulin-like growth factor I level (59); increased circulating insulin-like growth factor I level (10)
